# autosomal recessive congenital ichthyosis

Organism: Xenopus tropicalis
Source: Alliance of Genome Resources disease annotations
Evidence codes: IEA electronic annotation

An ichthyosis that is characterized by autosomal recessive inheritance and abnormal skin scaling over the whole body due to a defect in keratinization.

Associated genes (1):
- ercc2 (excision repair cross-complementation group 2): implicated via orthology, IEA based on ERCC2 (Hsa)

Further genes annotated to more specific terms (35):
- rdh16.3 (retinol dehydrogenase 16 gene 3)
- LOC100498221 (17-beta-hydroxysteroid dehydrogenase type 6)
- LOC100494678 (arachidonate 15-lipoxygenase B)
- hsd17b6 (hydroxysteroid (17-beta) dehydrogenase 6)
- cyp4f2 (cytochrome P450 family 4 subfamily F member 2)
- LOC100498051 (sulfotransferase 2B1)
- XB5850668 (SULT2 family member)
- cers3 (ceramide synthase 3)
- tgm1 (transglutaminase 1)
- rdh16.2 (retinol dehydrogenase 16 gene 2)
- nsdhl (NAD(P) dependent 3-beta-hydroxysteroid dehydrogenase NSDHL)
- pnpla1 (patatin like phospholipase domain containing 1)
- alox15b (arachidonate 15-lipoxygenase, type B)
- sult2a1 (sulfotransferase family 2A member 1)
- abca12 (ATP binding cassette subfamily A member 12)
- LOC100487533 (trypsin)
- rdh7 (retinol dehydrogenase 7)
- abhd4 (abhydrolase domain containing 4)
- st14 (suppression of tumorigenicity 14)
- LOC100485347 (trypsin)
- alox12b (arachidonate 12-lipoxygenase, 12R type)
- LOC116408939 (hydroperoxide isomerase ALOXE3-like)
- LOC100494615 (ovomucoid)
- abhd5 (abhydrolase domain containing 5)
- LOC100485189 (trypsin)
- pnpla2 (patatin like phospholipase domain containing 2)
- rdh7.2 (retinol dehydrogenase 7, gene 2)
- XB986081 (provisional ortholog of sulfotransferase family 2B member 1)
- pnpla3 (patatin like phospholipase domain containing 3)
- piga (phosphatidylinositol glycan anchor biosynthesis class A)
- LOC116407817 (ATP-binding cassette sub-family A member 12-like)
- cyp4f22 (cytochrome P450 family 4 subfamily F member 22)
- prss8 (serine protease 8)
- nipal4 (NIPA-like domain containing 4)
- LOC100498066 (retinol dehydrogenase 7)

Identifier: DOID:0060655
Synonyms: alligator skin; ARCI; congenital ichthyosiform erythroderma; congenital ichthyosiform erythroderma, dry type; congenital ichthyosiform erythrodermas; congenital ichthyosiform erythroderma, wet type
Parent terms: is a autosomal recessive disease; is a physical disorder; is a ichthyosis; is a Genetic Skin Diseases
Child terms with annotated genes: Netherton syndrome (4); Chanarin-Dorfman syndrome (5); autosomal recessive congenital ichthyosis 1 (5); autosomal recessive congenital ichthyosis 2 (4); autosomal recessive congenital ichthyosis 3 (1); autosomal recessive congenital ichthyosis 4A (2); autosomal recessive congenital ichthyosis 4B (4); autosomal recessive congenital ichthyosis 5 (2); autosomal recessive congenital ichthyosis 6 (1); autosomal recessive congenital ichthyosis 9 (1); autosomal recessive congenital ichthyosis 10 (1); autosomal recessive congenital ichthyosis 11 (1); autosomal recessive congenital ichthyosis 13 (7); autosomal recessive congenital ichthyosis 14 (4); CHILD syndrome (1)
